# VPS41

Organism: Homo sapiens
Source: miEAA, miRTarBase mature

microRNAs (16):
hsa-let-7b-5p hsa-miR-148a-3p hsa-miR-197-3p hsa-miR-30a-5p hsa-miR-30b-5p hsa-miR-30c-5p hsa-miR-30d-5p hsa-miR-30e-5p hsa-miR-4634 hsa-miR-4695-3p hsa-miR-4714-3p hsa-miR-6511a-3p hsa-miR-6511b-3p hsa-miR-652-3p hsa-miR-6736-3p hsa-miR-6787-3p
